# aggressive behavior

Organism: Gallus gallus
Source: Gene Ontology annotations
Aspect: biological process
Evidence codes: IMP mutant phenotype

A behavioral interaction between organisms in which one organism has the intention of inflicting physical damage on another individual.

Genes annotated directly (1):
- ADCYAP1 (adenylate cyclase activating polypeptide 1): involved in, IMP PMID:15518899

Further genes annotated to more specific terms (2):
- CRHBP (corticotropin releasing hormone binding protein)
- OXT (oxytocin/neurophysin I prepropeptide)

Identifier: GO:0002118
Synonyms: aggression
Parent terms: is a behavior
Child terms with annotated genes: maternal aggressive behavior (2)
